multicellular organismal process
Homo sapiens, Harmonizome dataset GO Biological Process Annotations 2015

Any biological process, occurring at the level of a multicellular organism, pertinent to its function. (Gene Ontology, GO_0032501)

Link: http://amigo.geneontology.org/amigo/term/GO:0032501
Set type: biological process

Genes (3186):
TCAP, GNA12, NCOA3, UCP2, PLCG1, OR8U3, SMAD6, EBF4, MSTN, ADAM21, CCDC40, SPESP1, F13A1, SEH1L, CEND1, KCNE1, RIN1, EMX1, MYBBP1A, SOX17, LCE2C, TNNT1, KDM4A, FZD3, OR14J1,
APRT, OR8B3, RHO, MFNG, OR51B5, MRAP2, RPGR, RIMS1, TWSG1, ERG, LAMB2, DRD2, ZIC1, SLC26A4, ADAM20, PRSS3, ADRA1D, MYH2, POLR2D, ACSL3, SCN10A, NR2F2, KAT6A, TNFRSF11A, TBX6,
CTHRC1, SLC16A1, ZNF256, YY1, DRG1, HRNR, GNB1, HRG, CTNND2, TPCN2, HTR4, PKDCC, ARG2, RASL10B, TMTC3, CRX, TAC1, KIF23, DLX5, STK40, SOSTDC1, ZFP36L2, EFEMP1, DIP2A, NBN,
ETS1, TRPC1, HAS2, STBD1, GALR3, OR8B12, PDSS2, FAM107B, PGR, PCM1, SELP, FZD2, CRABP1, ZNF358, CHRNG, GNAT1, MAP2K6, LCE3A, MYOF, ANKRD11, CASP3, MAP2K3, WWTR1, ATP1A1, MTA1,
MET, LNPK, INTU, CHL1, NTSR2, GPR65, CALB1, RCVRN, OR6B2, CSPG4, SPRR2F, TIMM9, MSR1, MYL12B, SPARC, PAX1, WDR36, BANP, NCKAP1, CD36, CFD, SMARCA4, BBS5, PDGFA, RELA,
STX4, BTBD9, RBBP6, HFE, C1QBP, HOOK3, ANXA7, MDK, POFUT3, SULF2, MFN2, CNTNAP1, OR5AP2, FGG, OR8K5, ERMN, CFC1, OR5M9, LRAT, PRKAR2B, HIPK2, FOXE1, MSGN1, FGF1, PSG1,
NRIP1, TRIM63, BEST1, RAC3, SHANK3, OSR1, RBM11, ZNF875, NAV2, NGFR, AOC2, HGF, CHRNA5, MCL1, FOXO3, RABGGTB, PIK3R5, SLC25A25, OR8H1, VPS45, CCM2, CNP, WHRN, GPX1, SELPLG,
NDUFS6, CTR9, LMOD3, TRAM2, GJA3, GJC1, OR5AN1, ABLIM1, GTF2IRD1, NMU, OXT, CITED1, HOXA4, ALS2, NPY, RAPGEF3, NR3C1, SOCS3, SMAD1, CHM, PPARGC1B, MYO15A, AZU1, GNRHR, ASIC1,
TPRN, MMP26, ASIC3, PLA2G4A, LHFPL5, IFNA2, PROX2, IRF1, DPPA5, TPH1, F9, SPRR1B, GPD2, FGF12, OR5AR1, DZIP1, GLP1R, OTOR, FCER1G, NAB1, LIPG, G6PD, ZSCAN10, TNP1, HEMGN,
IGDCC3, P2RX2, HNF1B, H1-6, HABP4, DEAF1, CHRM2, AARS1, ZNF385A, EHD2, OR5AC2, OR8B4, PPIA, PDILT, ITGA6, SLC26A2, RARG, ABCG5, IREB2, GDNF, TMOD4, F2, CNTN2, NPPC, SCT,
MMP9, MMP16, HOXD13, GSC, PLA2G4C, SERPINA7, AKR1C3, PADI4, IFNA21, SIRT1, CHRM5, SLC6A8, TBX1, PDE11A, P2RY12, SELENOP, GABRR2, TDRD1, LCE1C, BARHL1, TMC1, SIN3A, GP6, CREBRF, OR5B2,
TMOD3, LEO1, OTOS, P2RX1, VANGL1, FAM3C, TCF7L1, KMT2A, CNFN, PNKD, TCF21, ATG7, GATA6, F2R, MMP24, TMOD1, COL6A5, KCNMB4, GRIN2B, FST, AVPR2, TSHZ1, OVGP1, COL1A1, OR1C1,
RLN2, PTHLH, S100A8, CUL4A, SFTPA2, SGK1, CARMIL1, DGKA, PKP1, XPNPEP3, MMP12, NHERF1, BBS12, CYLC1, CHRDL1, OR10A3, DDX1, LAMA1, AHSG, TUBA4A, MLNR, SCNN1A, TAAR8, BBS1, GRIN1,
ACD, APLN, SORT1, TIMM8B, RP1, IZUMO1, MR1, RTF1, GHRHR, OBP2B, GRB2, CNGA2, CIMAP1A, LRIG1, TAF7L, FOXF1, MINK1, MYO7A, DAAM2, RGS2, OR8U1, TRPV2, TREH, ASF1B, IFNA17,
VGF, IFT54, SLC24A1, DAB1, PAX5, SLC7A6, PER3, ADCY4, DRGX, STAT5B, IFNA7, LMAN1, STAG2, SLC26A6, PIK3CD, HTR7, PRKRIP1, ANO1, SERPINA5, SOX2, MYO5A, PYGO2, POU5F1, ADAM17, TRPC7,
KLHL3, OR51I1, SPATA19, GNAL, WDR1, PRKCG, ADRA2C, NLGN4X, COBL, AKR1C2, RAB5A, CHRNB2, NLGN3, GPC3, RAD51B, KCTD15, TH, WNT7A, KRT1, SLMAP, SCUBE1, SP3, COL17A1, PEX7, PRKCE,
ANXA1, ALOX5, APOC3, MEF2D, COX15, NRAS, COL9A1, IRAK4, CCSAP, GNRH1, SH2B1, ARL6, FOXO1, TRPM3, SPINT1, MECOM, ACE, HOMER1, CHRNA1, ZNF513, POLR2L, CUX1, MYH8, PAX7, DNAAF19,
MST1R, VAX2, CAPZA1, LRRN4, USH1G, CREM, CRYGD, CIB2, TULP1, ATP2A3, AKT1, PPARA, SOD2, MYO9A, SAG, HPS5, SLC22A4, SRRT, CHRNA10, ABCC6, MMP10, BASP1, SGCG, HBB, CLU,
ADRA2A, PGAM2, RBBP8, SGCZ, C14orf39, SERP1, OR6C3, FRAT1, AKR1C1, RARA, IDO1, OR1D2, CLDN4, LYN, LIG4, UGT1A1, RASIP1, BATF, RAB11FIP2, CRHR1, TAAR2, PRKCZ, ABCA5, KIF4B, AGTR1,
CHD7, ABR, PLXND1, LCE4A, MYL2, NIPBL, PGC, HNMT, DYNC2H1, GAMT, PAFAH1B1, SLC9C1, LAMC3, ACVR2B, CTSS, NYX, KDM1B, SERPINA1, FOSL2, FOXP3, HRH2, SIX2, SGCA, PKD1, SMARCB1,
PRTG, ZMYM6, CD244, CRYBB2, PSG5, MEP1B, PLCB2, RBBP7, PDE6G, CENPE, LEPR, IL23A, STIM1, HNRNPD, DIAPH2, APOC1, RARB, ISL1, IL1A, SALL1, PDE10A, GJC3, ALDH1A2, DAG1, MYBPC3,
PRDM16, KRAS, NKX3-1, SLC1A4, VEGFC, LAT, IAPP, NRG3, KDF1, PAEP, PAF1, CDO1, NEFL, PPP1R13L, TRPA1, PPBP, SELL, ATP2A2, HELLS, CSF1, SLC6A4, ADD1, CYFIP1, PARK7, SCN4A,
ATP2B4, ITGA2, OSTF1, FABP2, DGKD, PLTP, MXD1, TXK, NPS, VEGFB, JAG2, SAV1, MYC, PROP1, SLC7A8, ADAM18, F10, PSG4, OR1D5, ZSWIM9, TLE5, MESP2, HDAC1, LCE3B, APCDD1,
CD109, SPATA9, TPGS1, MINPP1, FAT3, NODAL, ABAT, KAZN, STRA6, MED7, OTOG, JAG1, EPB41, CYP4A11, KCNAB1, WNT9A, TGM2, NTRK1, CSRP3, TCP11, NCOA2, RAC1, SMC3, HSPD1, EDAR,
JUP, SLC12A2, NME7, SHROOM3, THRB, HMGB3, ICMT, OGT, DAGLB, CYP11B2, EYA4, DMP1, NANOS2, PLN, IFNA16, TMEM79, COL3A1, OR6Q1, KCNU1, RHAG, DES, CACNA1F, PRKDC, AHI1, TSSK3,
EBF1, EIF4EBP2, RCOR1, LRP6, RCAN2, MSX2, WNK4, HOXB2, HOMER2, KLF15, MYB, ITPK1, CIART, DICER1, SPRR2E, OR5D13, GALR1, EMX2, PSG3, TGFBR2, NRXN3, KCNIP2, RREB1, PDE6A, PRCD,
BTC, NIPSNAP1, AHR, CDX2, AXIN2, VSX2, BOLL, NF1, PIM1, C6orf58, KLF10, PLAU, CXCL10, GNA11, EGR2, FLVCR1, OR5P2, IRX2, SLCO4C1, SNCA, DTNA, BAK1, ABHD12, ARHGDIB, PLCZ1,
IMPG2, GNAS, MYL9, GUCY1B1, EPYC, CD63, RPS4Y1, MN1, PPARGC1A, SLURP1, INPPL1, PCOLCE, MSX1, KCNMB1, FGR, OR5B3, SSPN, FOXN1, IFT57, PIK3CB, OR11L1, SFTPC, GPI, OR8J1, SOX6,
GDF11, SLC7A11, LCE2A, ITGA1, BMP5, RASGRP1, MRGPRX2, MMP27, RSAD2, LMX1B, PTGFR, SEMA4D, GNAQ, LSM14B, FZD4, RAP1GDS1, DLK1, CACNB4, NEDD4L, ADRA1B, SMAD2, TGM1, ODAD2, ZNF7, LEFTY1,
CCL11, GPR52, GPX4, COL13A1, PTPN11, CD164, TSHZ2, MOGAT2, USH1C, TSHZ3, TRERF1, PRKAR1B, DPPA2, KRT17, TGFB1, SMC1A, HOXB13, BAX, MEF2C, PLEK, CTNNBIP1, CPEB3, PSME4, DMD, PLCB1,
PRDM14, MAPK8IP2, NPHS1, RASSF2, TSSK4, HOXA7, ANGPT2, RLN1, TNS2, CILK1, ATP8A2, MMP8, KRT14, TRPM8, MEGF8, HIPK1, P3H1, MED12, PDLIM7, AGFG1, GRIN2D, SFRP2, TRIM56, ADAM22, CATSPERB,
FKBP1B, LRCOL1, BEX3, CNGA1, TRPM1, HVCN1, GBA1, A2M, VENTX, RAMP2, OPN5, TAS2R5, LDLR, TNFSF11, OMA1, HOXB1, ZNF354A, BLOC1S4, HRAS, LGMN, PKD1L1, KRT25, CCK, AQP4, P2RX4,
SLC7A2, PPP3CB, ROCK2, PLAGL2, MYL4, COL12A1, OPRL1, RAB27A, MICAL2, PTCH2, MAF, COL16A1, CLOCK, MYL6B, ITPR2, SOX18, PRLR, ARX, ATP8A1, RUNX1, STAT3, GRK2, SERPINB2, OR10J1, GNA13,
SFTPB, SEZ6, THBS3, KCNJ12, RBM19, KRT33B, PRTN3, VAMP3, AQP3, CSGALNACT1, NPAS2, SENP2, MAG, WNT1, ALX4, GRM7, OR1E1, WEE1, KRTAP4-5, CARTPT, SERPINB6, DMRT3, USP9X, CDH11, GRHL2,
GNA15, GUCY1A1, SLC29A1, ITPR3, IL12RB2, LORICRIN, OR5H1, GJD2, ARHGEF11, FGF8, RIF1, FGFR1, NMUR1, ARCN1, KRT71, AMBP, LCE1D, CYBA, PCSK6, TNFRSF19, PLXNA2, COL2A1, APOL2, NGF, GNAO1,
NXNL2, LACRT, PDCD1, TNNC2, MAPK8IP3, NKX3-2, NPPA, CDX4, IL15, MYOM2, OR5M10, KRT27, ABCG1, MSL3, POLR2J, WNT5A, SHH, BTRC, KCNJ8, GBX2, PIK3CG, AQP5, RSPO2, SIRPA, AMPD2,
GATA5, ZNF260, APLP2, BCOR, DLG4, AGO2, DGKB, SPART, SST, CABP4, RRH, OPRK1, DOCK9, LCE1E, NTF4, S100B, PDE8B, MESP1, POLR2C, PDE6C, PDE5A, HOXC4, LTBP4, NPR3, OTOA,
CSF2RB, AGTR2, BBS4, CYP4F2, CDKN2D, ZNF3, ADRA1A, OR5F1, RASGRP2, SFN, NPC1L1, RNF17, PBX1, PAQR8, CTNNA3, VIPR1, STATH, HOXD9, NR4A2, CFL1, FOXQ1, KCNJ1, AKAP9, EN2, CETP,
UBE3A, SLC6A1, TAAR6, RTL1, XDH, NR2F1, PDCL, CNR1, BHLHE22, GUCA1C, LTBP3, ZMYM3, UCN, GRHPR, POU4F3, CLPS, CLPSL1, COL4A2, BDKRB2, KCNJ11, POMT1, ACTG2, ACADVL, SPRR2D, GABRB3,
OR1E2, DMRTA2, TP73, PDE6B, FOXD3, TXNDC8, ADRB2, DLG1, ZFPM2, SPRED1, PTP4A1, DNAH5, TWIST1, TNXB, S100A9, PGF, OPRD1, CORIN, CELSR2, RIC8A, TSSK1B, ACTN2, SLC8A1, DLG5, PLXNA1,
PABPN1, PRKCA, PSEN1, BST1, KCNE2, HOXA5, PER2, PCSK5, SETDB2, ITGAX, ADAM30, ATP1B3, ATP6V1B1, HOXB8, FLG, ADAMTS14, WDTC1, ADORA2B, PPEF2, GRM4, DSG2, CCHCR1, CHRDL2, MKS1, IL6,
TCFL5, COL4A1, WDR47, ATP1A2, GMCL1, DRD4, ADRB3, MAN2A1, HLX, EBF3, DAGLA, RAB11A, OR5P3, OR51M1, TBXT, GP9, WNT6, BRS3, POLR2F, CDC73, DDR2, GAS1, RGS9, SCGB1A1, ADH5,
HOXC13, OR9G4, GLG1, GCM1, GZF1, OR5AK2, TLX3, GTF2A1L, BMP8B, NTS, HOXD10, HSBP1, TMEM88, TREM1, COL11A2, TMEM198, UNC79, NCOR1, EHF, BHLHA9, TDRD6, CRKL, CFDP1, TPM1, CAMK4,
H1-7, PBXIP1, NR4A3, MYH14, CYP1A2, HRH4, RYR2, PRCP, TET1, BMP4, LCE3E, CRY1, NRXN2, KCNQ4, MMP11, KIF26A, GATA1, SEMA3E, MORC1, JMJD1C, NXF5, KLK8, DGCR2, DKK2, PIWIL4,
DBI, EFEMP2, SCX, HMGCR, ZHX2, VEGFD, DRD1, STIL, USP2, RBP4, PRKACG, MPZL3, ATF4, PPIL2, STING1, ASCL2, CACNA1C, NDST1, SLC8A2, HHEX, TSPEAR, ALDH5A1, SPMAP2, RD3, ETNK2,
UMOD, OLR1, SLC34A1, RHOG, HOXA9, CACNA1D, MOV10L1, CTNNB1, GRHL1, NLGN4Y, VSIG1, HOXB9, CNGA3, RBM15, PHF21A, CHST11, CD4, RHOB, ATP2A1, JAM2, WNT7B, FUOM, IGSF10, NUDC, CYP39A1,
CD34, CACNB2, DHRS3, MPO, PKD2L1, CACNA1A, LGR4, SFRP4, DBH, EFNA4, E2F4, FGF7, WDR48, LRP5, INSL4, SCN8A, PDE6D, OR5D16, GALNT11, DSPP, ZFP36L1, DCHS1, COL6A1, ANGPT4, IL4R,
AGT, MIB1, WNT2B, CRK, POLR2E, CELA3A, ATP6AP2, TBX20, METTL14, EPB41L5, CSK, OBSCN, BPNT2, AVPR1B, PGAP1, RLBP1, SIM2, NTRK2, SCTR, JSRP1, ADIPOR2, FRS2, SFRP1, IVL, PAQR7,
ANO6, STC1, ERCC2, EVI5, SLITRK1, USP7, COL5A1, NANOG, IL4, NAB2, CYP1B1, ANGPTL2, LCA5, DLX4, PHB2, KLF3, BBS7, GDF2, SPRR1A, EDIL3, G6PC1, PRLHR, GPR155, FGD1, OR51B6,
STRC, HOXC5, SCN2B, UNC13B, PGA4, IRX3, ALOX15, CDC42, TNKS2, LIN28A, HUNK, AKR1B10, TRDN, OLFML3, ITGB5, EYA1, ELAVL1, BLOC1S6, NPHP3, EFNB1, ACTB, IFRD1, CCKAR, TUBD1, CTSL,
ITK, HES1, ZGLP1, FZD7, SPRR2A, HYAL2, ZEB1, TBPL2, HOXD3, CRTC1, NRK, CLCNKA, CBX5, WT1, HERC1, CALCA, DOCK11, GNAI2, HMOX1, RHOA, CDON, CD55, OR8B2, DNAAF4, UNCX,
DRD5, RYR1, CNR2, RPGRIP1L, TAS1R2, MYO1E, CACTIN, WNT3A, ZNF541, FKBP8, RNF114, CLEC3B, HIF1A, ARRB2, MAPK1, GIGYF2, KCNIP3, EVPL, OCLM, MECP2, KCNQ1, NOX3, TXNRD3, SLC12A5, ARVCF,
ATR, DSC2, NPY1R, WNT8B, SCO2, MED27, OR8D4, GUCA2B, BRME1, AREG, NOTCH2, IFNA10, PRM2, PPDPFL, GSN, ADCY3, SHROOM4, SOX4, SLC24A4, HTR6, FOXA1, GRIA1, CAMTA2, ERC1, GNAI1,
PAQR5, TBX5, LCE6A, RET, ADAM2, EXT2, FRAT2, SPATA16, CSN3, SEZ6L, BCR, MUC13, CIDEA, ATP2B1, GCLM, CD2, TRIM54, LHX1, CALD1, DISP1, ADAMTS16, DSG4, VAV1, CNGB1, BMP8A,
SERPINE2, APP, TTN, VPS54, ATXN1, CATSPERD, ATG5, TGFBI, MGP, PCARE, CXCR4, HSPG2, DKK4, MCAM, KLHL41, NPHP1, LGALS1, OPA1, POLR2A, LRRK2, KDM5A, ABCA12, TYR, CTRL, MEX3C,
DSP, CCDC47, FYN, EPHA4, ODF2, MAFB, FN1, YWHAE, ENDOU, HK2, GATA2, TBX18, CACNA1S, PYGO1, GAS6, DTNBP1, OR5M1, S1PR1, HLF, OSTN, HBG2, CDK5, POLR2I, TLE1, GLRA1,
MMP13, SOD1, ARIH2, ZBTB7B, OR5A2, CHRM4, EMD, FGF13, TNF, TLR4, RASGRF1, SLC16A8, CEMIP, SLC3A2, BCAR1, PRSS2, PRPH2, CD177, AQP6, TOP1, KCNK4, SORBS3, PLEKHA1, OXTR, CYP26C1,
GM2A, GP1BB, TAL2, DGKZ, LCLAT1, SMO, SHISA3, GRHL3, DAB2, POMK, GREM1, NLRP14, HOXB6, MARVELD2, CLPTM1, DKK1, HOXD12, SMAD5, TNFAIP8, OR8B8, SFTPD, ADGRG1, RFNG, PROC, ACVR1C,
TFAP2A, TRPM4, PBLD, MEF2A, KIF22, EDN1, GJB2, TAAR1, LEF1, INPP5F, HOXA3, MKKS, FLI1, SKI, OR5M8, FZD9, TNR, PAX8, HMX3, ADCY5, CLN8, TTC21B, P3H2, F13B, IFT88,
DGKK, GRM8, GPRASP3, CCR2, IFITM1, COL6A2, SPR, ICAM1, EIF2AK3, MPL, KCNQ2, CLCNKB, ATAD1, CHSY1, UGT1A7, PRKCB, HPS1, CTRB2, PER1, AMN, SERPINE1, GHRL, PRKCD, ARHGAP35, HPN,
SPRED3, BNC2, RCSD1, FLG2, RDH12, TIMP3, C4BPB, HSPA5, MAEL, EPHA2, MTURN, CCKBR, RDH10, EGFL6, SOAT1, HOXC12, STAT5A, COL8A2, TFF2, RIPPLY2, HTRA2, SULT1E1, ZSCAN2, DUSP6, ABL1,
MYO3A, GNG7, TPM3, CAVIN3, CCIN, PMCH, ORAI1, ASPM, ILK, MNS1, ZP4, PEPD, RAPGEF4, SLC18A2, BSX, DLL3, PKP2, NOG, DHCR7, RUNX2, LCE1A, HIC1, FSCN2, WNT11, LCT,
TRPM5, UTRN, ZNF45, SLC1A3, MMRN1, OTX2, FAT4, SPRY3, ELN, PKD2, SCN9A, OR5K1, SEMG1, TLN1, PLG, MUC4, SLC45A2, COL25A1, CSRP2, MED28, APOC2, WNT10B, PSG6, PIK3CA, CSNK1D,
TJP1, FBXO11, CRYZ, PAPPA, VAMP2, SIAH3, MRC2, COX11, OR4D1, GJB4, SERPINA3, OR14C36, SEMA5A, RGR, GALR2, RP9, DOK2, BBS2, NR2E3, ID2, PJA2, NFATC3, UBR3, EN1, KAT2A,
KIF2A, CER1, THPO, SMAD3, TBX4, ALPL, FOXL1, DUOX2, TIMM10, LMOD1, ATXN7, GRB7, SLC12A1, APBB1IP, AIDA, LRP8, APLNR, TAS2R60, GNG2, PIK3C2A, SLC7A7, CUX2, CXCL12, KCNMB2, IFNA5,
MMP19, SPRR4, BCL9, AQP7, CPB2, CAD, CFTR, MAN1A2, KLHL1, LNPEP, OSGIN1, SNAI2, TIMP1, PSG7, MYL1, VEGFA, AFG2A, CYP4V2, HOXA2, TP53, OBP2A, FTO, PECAM1, GGNBP2, OMP,
RDH5, CHRNA3, CTNS, DPCD, OPN1SW, ACVR1, SOX8, PALB2, OR52D1, PTPRZ1, DGAT1, IRX4, MED14, SGIP1, RETREG1, CEACAM6, PTCHD1, FOXS1, ATF5, KIF9, OR10V1, ARR3, TUT4, CLCN1, MNT,
PROS1, CFAP20, LEFTY2, CHGA, PDE2A, KAZALD1, APC, MUC6, TP63, GFPT1, RORA, ATP8B1, ALOXE3, LCN1, PDE1B, ANXA5, VAMP8, P2RX3, EDF1, RFTN1, COL4A5, KLC1, RPE65, SRF, MMP7,
GDF7, GATA3, TNNC1, WLS, TSC22D3, UTP14C, FZD5, NKX6-2, HRC, OTOF, AZI2, FXYD1, INHBA, JPH3, OR51V1, ITGB3, LMO2, OR5AS1, NSDHL, COL6A6, KCNA1, CREG1, DLX2, DNASE1L2, DOCK6,
THRA, CEACAM8, TET2, HDAC4, OAT, SHARPIN, LMOD2, ADCY7, FGF18, JAM3, HES7, FGF14, ENC1, DUSP22, ATP2B3, ZNF830, PYCARD, PYY, NOB1, CHST10, KCNMB3, WDR19, KLF4, AQP2, HMGA2,
ZIC3, ADM2, ARC, UPRT, EMP1, KRT12, PLXNA3, MED10, EDARADD, ELANE, DHX36, MMUT, TAS1R3, FLT1, XRCC2, TFF1, PCNT, LY6E, SLC26A5, TCL1A, MME, MYH4, CRHBP, NOTO, MORC3,
ZFAND5, PLCG2, LRP1, GRK7, EFNB3, CYLC2, MED30, ZMYM4, GREM2, PRKACB, PLA2R1, GABRG2, CYP26B1, OR5B17, P2RX7, FOS, GPR143, NRARP, CEMIP2, KIF18A, BEST2, HTR1B, APOA1, CDH23, ITGA2B,
SOX14, KCNA5, POU6F2, SLC22A16, AURKA, IFNA8, WIPF3, MEOX2, HOXD11, PCSK1N, COL7A1, TBC1D8, ALDH1A3, PPL, AVP, SEMA3G, IGF1, SMAD4, HCN4, SCN4B, SERPIND1, MYCBPAP, PML, NOD2, SIX3,
SORCS3, SFRP5, CLN3, ATP1B1, NFASC, MYO5B, SLC2A14, SLC52A3, PPT1, DLX1, SLC67A1, PSAP, PTK2, VCAN, USP46, SPAM1, HTR3A, CSF1R, SLC8A3, EDN3, ZFHX2, TESMIN, IFT122, CLN6, CHURC1,
MYH11, TNP2, DDR1, AQP9, PPDPF, FAS, TEK, CAPN9, IL1B, TPM4, BHLHE41, PLAG1, LHCGR, CSRNP1, BRAF, SLC1A2, MED15, OR51B4, NKX1-2, CD46, BTG2, COL10A1, ADCY6, ODF1, TGFBR1,
PPP1R1B, OR6C2, AXL, HTR2B, LCK, OR13A1, AVPR1A, PRKG1, F7, XCL2, RPL38, LHX8, CRYGB, WDR18, MYF5, ADRB1, ADAMTS3, TANC1, RAP1B, CSF3, KLK6, SMTN, PRDM1, MDFI, CACNA1I,
IL10, SZT2, NBEAL2, OR5D14, BGN, OR5I1, CTSB, VANGL2, FZD6, RAB23, GIP, CHRM1, APOE, HOXB3, TPM2, EML2, LTF, GLI1, BMPR1A, SHANK2, PLA2G6, RBP3, RPS6KB1, ADK, BDNF,
PTGIR, PRR4, SP1, CD9, AKAP1, VWF, UTS2R, ATXN2, CASZ1, PSG2, TIMM13, CACNG4, GPR161, KCNN4, KIF2C, NEUROD2, GRK1, VIP, SHANK1, SIX1, ROCK1, NOS1, TBK1, SNTB1, PAX2,
TEAD3, EXT1, COL5A3, CHRNA4, CD44, SLC6A2, GPM6B, GGCX, GGN, SYK, CRH, FGF10, PSEN2, TSNAXIP1, ADAD1, KPTN, NKX2-5, HHAT, BCL9L, IFNG, CHRND, HDAC5, TCF15, LIMD1, SLC7A5,
PTAFR, SF3B1, ID1, DONSON, MUC2, SI, RACGAP1, MLLT3, F12, EHD3, GFY, MYL6, ZNF521, DYNLRB1, OR10A5, TBX3, PTGER3, KIF3B, MAPK14, SPDYA, HDAC3, RERE, GUCY1A2, DAZL, SSBP3,
SCN1B, PRKCQ, SERPINA10, NPR2, FEZF1, SIK3, MAPK8, CTSZ, ROR2, NPAP1, SMPX, TFAP2B, PRL, MAFF, TUSC3, TAC3, KCNJ10, RADIL, ADCYAP1R1, KIF11, MAGED1, SLC22A2, CTSE, MGAM, WNT4,
TBATA, DRD3, RAX, TMC2, ASZ1, BMPR2, CYP4F11, NR1D1, CHRNA9, SERPINF2, GRN, CRYGC, DAZ1, ALX3, TAFAZZIN, MAK, OR10W1, SH2B2, MNX1, TBCE, IFNA4, SPRED2, WNT10A, ALDOA, NLGN2,
LIPA, CD84, ZDHHC21, CRYAB, GJB6, PCGF2, GADD45B, NKX2-1, PFN1, HEY1, COL23A1, KCNK5, MID1, INPP5D, SHC1, CFLAR, SETD1A, ITGB1BP1, ANGPT1, GJA5, NME8, ADAM9, RNF180, GUCY2D, ITGA3,
IRAG1, ALOX12B, COL6A3, OR5H15, ANXA2, PDE9A, ECEL1, CLPSL2, RUNX3, DAZ4, GDF3, ALX1, NFE2, SMARCD3, SMCP, ACVR1B, HOXC11, SEMA3C, SSTR2, OR5H2, FEM1B, ACTN1, GUCA1B, MYH3, MED17,
OR5H14, MBNL3, SOS1, WNT9B, IFT20, PHOX2B, CDH1, ACO1, CHST2, ITPR1, OR1Q1, EDNRA, OR2M4, MYLK, F11, NOTCH4, CRTC3, LOXHD1, ACE2, FLNA, AIPL1, EOMES, C3AR1, PJVK, EDN2,
TAS2R4, ADCY9, TNFRSF17, HLA-DRA, APOB, ACTA1, PAPSS2, UCN3, MYH13, KIRREL1, PENK, FOXB1, TULP3, PDE4A, MGLL, IRF2, SULF1, ABI1, NETO1, SPTBN4, SERPINC1, NDN, TLR2, IRF7, NOTCH1,
PTN, AMPD3, AKR1D1, PLA2G1B, RAC2, GABRA5, TGFB2, OR5C1, FOXC2, PDE3A, TAS1R1, ARG1, USF2, NKX2-4, SETD2, PTCH1, REEP2, GAK, YAP1, OR5H6, CITED2, COLEC11, OR8K3, KIFC1, KRTAP4-3,
RIPOR2, PROZ, DHODH, CYP4F12, CRYGA, NDUFB9, HEXB, ZBTB16, ESR1, LENEP, OR8K1, PLEKHB1, STRAP, PLXNB1, UMPS, COL4A4, IFNA14, PF4, STS, RPS6KA2, LFNG, ACADL, GRIK2, GP1BA, ERCC6,
FGB, PDE3B, RC3H2, MYLK3, P2RY1, HOXB7, SLC7A10, STAT1, HEY2, CHRM3, KDR, MERTK, KDM1A, FOXP2, ITGA8, PDPK1, CCM2L, CATSPER3, EPHA1, ERCC1, MITF, SLC7A9, LSM14A, APBA1, PAIP2,
MMP3, PSPN, INVS, SCN1A, SYNGAP1, C2CD3, GCNT3, BTBD7, RGS14, DIS3L2, SPATA2, PLXDC2, SALL4, KIFC3, TNNT3, NPAS3, TCF7L2, GLS, FOXJ1, TSSK2, DGKH, PBX2, PRM1, CTSK, FOXA2,
SUFU, NDUFA12, MMP14, IMPG1, CCDC39, PLK2, NPC1, CLRN1, ANK2, BCHE, AP3B1, FGF2, SNAI1, ADORA1, NOCT, NELFA, KDM6A, PIK3R1, PLOD3, PSG9, RDH8, GRB14, GP5, CAV1, NFAT5,
UNC13A, CYSLTR1, ZFPM1, GRM5, PPP3CA, BYSL, CCL17, EI24, PTPN6, KNG1, RELB, RGS16, ASH1L, KRT84, GAA, CELA1, GPR21, RTTN, OPA3, ATP7A, LRP4, SCNN1B, LOC100996750, BCL2, RNLS,
TPI1, MYOT, TAS2R20, RMI1, IL18, OR5W2, JCHAIN, DGKQ, RAF1, GJA1, PROX1, GADD45G, HBD, PIWIL3, ABCC4, ADCY8, ADCY1, PRR15, SLC15A1, MED24, POLR2K, OR5L1, MED21, AKAP10, TAS2R3,
ABCG8, EGF, ESAM, KIF3A, MYOG, CTSV, CYP19A1, NPPB, VAV2, PRKN, PAK5, SRSF1, LCE3D, CHIA, ADAMTS2, OR2S2, RBPJ, SPHK1, CSTB, PABPC4, GATA4, CHURC1-FNTB, PROK2, ZEB2, GJB3,
POLR2G, IFT52, COL5A2, MBD2, HPS4, ARL13B, TFPI, MYO3B, ESPN, ARRB1, NANOS3, YES1, PAX3, DDO, TMPRSS11D, FXN, RPGRIP1, MYO1A, KIF15, NOS2, PITPNA, EDNRB, LCE5A, WFS1, LHX2,
CRIPTO, F3, CHAT, SPATA24, RRM2B, HOOK1, MAP1A, SP8, WAS, FUZ, KIF5A, ITGA4, DDX41, HOXA6, CDK20, HDAC2, SOST, GSDME, COL15A1, PHOSPHO1, ID3, CALU, TRIM72, SLC26A7, ATRNL1,
COL19A1, MYOC, STRBP, OR52B4, NFATC2, KLF2, CRY2, POGK, PRELID1, CD58, SOBP, ENPEP, DLG2, TMIE, VDR, SGPL1, HOXA11, SP2, ATP6V0A4, MTF2, SLIT2, USH2A, ST6GAL2, WNT3, P2RX6,
FIGLA, CASP14, FES, CDX1, SLC11A2, RBSN, ATP2B2, SNCG, UPK2, ABCA4, ARID5B, PPHLN1, SS18, TCTN1, SHC3, PHF3, AMFR, TBX22, MYLK2, THBS1, PTPRJ, MDGA2, RNF111, TRAF4, LUM,
MC1R, RELN, IL12B, PRRT2, OR5AU1, FECH, GLI3, TRH, POU4F2, SERPINF1, NMUR2, SLC26A3, PDGFB, SPRR3, SCN5A, VDAC1, RAI1, GLI2, RBM4B, CD59, GCM2, OR14A16, ACVR2A, NFATC2IP, OR8I2,
ANKRD2, ITGB1, OR52A1, HPS6, HBE1, EGFR, GNRH2, PGA5, AGR2, NKAP, BRPF3, VAV3, KIF3C, IGFBP5, CLIC5, SPATA20, CATSPER1, CACNA1B, DDX25, BARX1, RPS4X, SLC22A6, TBR1, PRKAR2A, KIF2B,
POU1F1, RP2, JAML, STAC3, GJA8, HOXB5, FABP4, BMP3, FMN2, CAMK2D, IRX5, LTB4R, REL, VSX1, SLC16A3, EPO, COQ7, MAFG, TMOD2, OR5K4, ADIPOQ, PIK3R2, FEZF2, SORBS1, RAD51C,
GRXCR1, OR5M3, SLC9A1, SRRM4, OR6B3, NCAM2, OR8D1, JHY, ODF4, SLC40A1, BPTF, KCNE5, COL14A1, CRYBA4, TF, ITGAM, AMPH, DMBX1, CHRNB1, SLC17A8, HACD1, AGRP, CHRNE, SOX9, OSM,
ITGAL, NRCAM, BHLHE40, ACTN4, PHC2, MB, TSNAX, APBB1, GRIK1, POU3F4, OR9I1, OR6A2, OR10Q1, HOXC9, PAK1, PLA2G2A, CRYM, FGFR2, LCE2D, PREX2, BMP2, EPHA7, WIF1, MSH2, TFCP2L1,
IRX1, PPP1CA, LRIG2, LAMA5, GRIN2A, ITGB6, DNAAF1, AGTPBP1, TIMELESS, PRKCH, F11R, CD38, LBH, HOXD4, SCNN1G, CAPN8, OR52A5, APOA5, MRAS, ABCA7, TNNI2, PHC3, DVL2, UCHL1, IFT172,
EDA2R, DGAT2, PTGS2, SSTR1, ZP3, COL1A2, FAM161A, EGR1, LDB1, ADCYAP1, OPN4, COL26A1, SPATA6, OR8D2, ZFP41, KIFAP3, LCE1F, SLITRK6, CRYBB1, AK3, HELT, CNGA4, BMAL1, DYNC2LI1, PCDH8,
DGKE, BST2, SLC6A3, DOCK8, ASPH, JUN, DAZ2, MYL3, SATB2, MEP1A, CTC1, TACSTD2, GNAT3, NDP, HOXA13, MAPK3, TACR2, ZNF74, APOM, TULP2, PPY, TGM3, APOA2, PXN, ACKR2,
SNRPE, SCN7A, TDRD9, COL4A3, OR5K3, COL8A1, TRIML1, ZAR1, CLCN5, HOXA1, PNLIP, LDB2, OXR1, KIT, PSG11, PKD1L3, OR5M11, MUSK, CXADR, SH2B3, DIAPH1, EPN1, POFUT1, CASP1, CYB5R3,
GSX2, CXCR2, PDE1A, SCN3B, NFATC4, LIPC, ADORA2A, KLKB1, PRKG2, SRGN, HOXA10, AAAS, LGI4, ADM, CRYBA1, PIK3R6, ABCA1, ZBTB7A, SRC, BSG, OR9Q1, HTR1D, TJP2, RHOXF1, UNC119,
ACSBG2, TGIF1, CRYBB3, CDH3, CREB1, AXIN1, OR9K2, PNLIPRP2, IL1RN, CASQ2, CACNG1, BMPR1B, IFNA6, OR51I2, FBXL20, ATP1B2, EFNA2, CAPZB, ECM1, GPR88, COCH, PTPRO, GUCA1A, ATM, CLDN1,
ABL2, CDK2, NRP1, EP300, TXNDC2, RAB3A, HBG1, ACVRL1, CERT1, MAPT, RYR3, CACNG2, TTC8, POU4F1, SPRY4, RECQL4, PLAUR, TPP1, GNAI3, COMT, ADAM10, HTR1A, AMY2A, CACNA1H, SLC26A8,
PTEN, RBM4, FGA, ST3GAL4, KCNJ2, CCDC78, PRKAR1A, PIWIL1, F5, VPS72, FBXL15, BDKRB1, DND1, SOX21, MIP, OR6P1, DAND5, GNA14, HPGD, PPAT, XPA, SELE, TDRD12, AQP1, CEACAM16,
PAX6, EPHB2, HNF4A, KIF4A, PDE6H, GCH1, IQCB1, KEL, MYH10, JAK2, TRPC6, NPY2R, SULT2A1, PTTG1IP, OR8H3, F8, FLII, NTSR1, GPAT4, UTP25, PRNP, SSC5D, FGF4, CDH2, COL4A6,
ZNF267, HOXC6, BFSP2, TUSC2, PDE4D, RNF2, RABGGTA, SFTPA1, OR5D18, KCNMA1, FOXC1, REG3A, HMCN1, CLDN16, CDKN1B, CHRNB4, NPR1, LAMP2, BMP1, MYF6, TMSB4X, ASCL1, KCNA2, MMP20, ESRRB,
MYH7, TIPARP, LCE1B, HMX1, OR2D2, NRL, VKORC1, C5AR1, PRSS1, OR8J3, SPDEF, ZIC2, FABP1, BMP6, TGFB3, CNGB3, MMP1, PCDH15, SGCD, FURIN, ADCY2, BICC1, VTI1A, CDKN1C, GPR179,
ENPP4, IDE, SLC9A4, HRH3, CYP26A1, TNNI3, SCMH1, OR5B21, CATSPER2, EMP2, SCNN1D, LILRB1, EVC, DCDC2, PPP1CC, SCG3, SERPING1, FEN1, IGF2R, RSPO3, HOXD8, RYBP, COPA, ITGA5, AFF2,
HOXD1, GPLD1, PIWIL2, ITGAV, BBS10, PBX3, HOXC10, JPH4, ALB, COL9A2, OR5K2, SLC11A1, OPRM1, WNT16, GHR, CATSPER4, TMEM107, TFAP2C, HES5, IFT25, ITGB7, GKN1, CAP1, GRSF1, NPAS1,
YWHAZ, HHIP, SLC17A7, RING1, UTS2, UCP3, NEURL1, PTPN1, FOXD1, HNF1A, SPRY2, GCLC, ACR, ADGRV1, COX5B, MMP2, CLIC4, PEG3, GPX2, ACTC1, TRAF6, THBS4, CASR, OR5B12, CRB2,
ENG, ITGB2, PPP1CB, MSH6, MYO6, CEP131, KRT16, NAMPT, LCAT, STOML2, SLITRK5, DLL1, CEACAM1, GHSR, KRTAP4-9, SOAT2, GUCY2F, CAPZA2, IFNB1, DACH1, KRT2, GJA4, OR8H2, BBS9, KCNH2,
TRPV1, THBD, RAP1A, CREBBP, HTT, ASIP, OR3A2, PITX2, COL11A1, BMP7, OR7A5, GBX1, KRT83, FGFBP3, RAX2, EYA3, SIX6, EDDM3A, B4GALT1, OR14I1, HTR2A, ERBB4, CLC, ADA2, PDGFD,
CKMT2, OR5L2, GLRB, UCN2, STXBP3, OTX1, NOS3, ACTA2, MED1, HEG1, TLR9, ROM1, RBFOX2, SIRPG, MANF, MPIG6B, IGF2, POLR2B, NLRP3, SLC4A5, PRMT5, ELF3, LCE2B, F2RL2, MAGT1,
TSSK6, CAMK2B, IHH, CD48, ATP1A3, TBL1X, NTAN1, ARRDC3, AMY2B, LEP, KERA, SLC24A2, APBA2, DGKI, DNAJC19, DOP1B, LCE3C, PTGDR, TECTA, F2RL1, TRMT1L, FSTL3, CNTNAP2, DPY19L2, CBR3,
NQO2, CLDN19, CSN2, LYST, TNFSF4, SPP2, TAPT1, PLAT, NRXN1, HSD11B2, CCN2, LMF1, ERMARD, NEUROD1, ALG5, CNNM4, B3GNT2, CNTN5, MTHFR, GRM1, TMPRSS11E, RCAN1, HNRNPU, FOSB, GSTM2,
MYCN, DCAF7, STK36, TLL2, FKBP1A, ENPP1, FOXH1, DSCAML1, REN, COL9A3, HMG20B, PROCR, GRIN2C, CD226, LRTOMT, TACR1, OR8G1, TFPI2, ACACA, MAFK, NXNL1, ITGA10, NLGN1, NPHS2, SUCO,
MYH1, KRTAP4-8, LIF, ADRA2B, HTR2C, CDK13, TBXA2R, OVOL2, CNOT1, CD47, EPS8, STK4, MEOX1, VLDLR, COL18A1, TRPC3, L1CAM, NPNT, VCL, SCARB1, OR9Q2, ENTPD1, ETV4, PLA2G7, SPRR2B,
ALDH7A1, GABRB2, S1PR3, CCND1, DAZ3, SNTA1, SPTBN2, SHISA2, RORC, BPIFA1, SPATA7, NPHP4, PDC, TCHH, RS1, PNOC, POLR2H, FUT8, ALOX12, HRH1, DDX4, DGKG, PROM1, INPP5K, ZP2,
RIPPLY1, OR5J2, ZP1, TUB, ACRV1, MC3R, ATP7B, CTSD, DLL4, JAKMIP1, NCOA1, NOX1, CELSR1, RGCC, RBFOX1, GMFB, DOCK1, ECE1, FSHB, OR8A1, CATSPERG, LCP2, TFF3, PRKACA, MMP15,
IGFBP2, ADAM15, GNAT2, DMRTA1, PHC1, F2RL3, METTL3, TMPRSS3, FGFR3, MYOM1, HOXB4, OOEP, CHUK, SPRR2G, BPGM, NR2E1, SLC5A1, LPL, TBX21, ZFR, SERPINH1, ASIC2, EHD1, CABLES1, MYH6,
OR5A1, SPIN1, CALHM1, ADAMTS9, FOSL1, HOXC8, SPI1, GNG13, EPAS1, KLC2, CHMP2B
